Set: CAOV3 OVARY TenPx02
Species: Homo sapiens
Database: Enrichr library CCLE Proteomics 2020
Set type: proteins with high abundance in a cell line or tissue by mass spectrometry
Resource: https://portals.broadinstitute.org/ccle

Genes (250):
CPT1C, CCDC71L, IFIT2, PRODH, CASP6, RARRES2, PLXDC2, GRAMD2B, SPOPL, ARL13B, PON3, TSPAN1, SLC10A7, PIP4P1, FGFRL1, RETREG1, SHKBP1, PPP4R3A, AACS, FGF13, CMPK2, OASL, ASGR1, PARP16, PAMR1,
PRSS8, SPOCK2, FABP4, SCYL1, ISG15, IDUA, HTRA1, DMBT1, AOAH, EZR, MCUB, PAGE2B, FMO4, DLG5, ATP6V0A2, GRTP1, SLC1A3, MISP, SH2D5, GSTT2, SPOCK1, RNF24, COX17, HID1, COBL,
BMP1, KLK5, MYOC, SH3GL2, RAB3A, RHOD, PLCE1, HERC2, PEX7, MUCL3, EFHC1, ENPP5, CD9, SOWAHC, FZD4, CALCOCO1, UBE4A, SLITRK4, MUC1, MT2A, SPICE1, ARVCF, ACBD4, PSG8, FBP2,
MFSD8, PRKCI, SPINT2, CCND3, TMEM62, ALG3, ENPP4, BAIAP2, MYO5B, FUCA1, SLC7A1, RABGAP1, FDFT1, TMBIM6, GLRX5, IDS, PCDH7, MAMLD1, PLA2G12A, SQSTM1, SLC39A4, OCIAD1, EIF2AK2, ZMPSTE24, TREM1,
STOML1, ADCY10, MGAT4A, BMAL1, TUBA8, TDRD12, HERPUD2, EPHX4, ANKLE1, ANKRD13B, CRISP3, FAM194C, GALNT11, PPP1R13B, STEAP4, PPT1, ATPAF1, EPHA10, STC1, MYH14, TRAM1, TYMP, OAS1, PGAM2, TNFRSF8,
NSUN4, IGSF10, EMC10, TMEM87A, FRMPD1, TPST2, UBE2W, TIAM1, IFI44, YIPF1, PADI3, HEXD, ATP11B, DACH2, RASEF, PRAME, FAM13A, HINT2, DAAM2, MYH6, DNASE2, SETD6, RAB18, TASP1, GLA,
SFI1, SINHCAF, PIDD1, ILDR2, TXNDC15, EEIG2, WRAP73, PSG4, TMED4, P2RX4, RALA, NGRN, FHAD1, MPV17L2, ICAM2, LCA5, IFITM3, GAK, RBM23, NPL, TBC1D12, WDR53, SEC62, NXT2, PMEPA1,
CDAN1, TCEAL2, SLC44A3, FBF1, SYT13, DGCR2, GALNT3, KAT5, BHMT2, GRIA1, EZHIP, GCNT2, BCL2L13, MT1E, SYTL1, C1R, SETD3, CTAG2, MKNK1, GINM1, ACSM2B, BCKDHB, UFD1, RNASE1, MFF,
WWP1, PLPP6, FOLR1, SLC25A17, DHTKD1, CTBP2, SIPA1L1, HOXC13, SPON1, TXNIP, NDFIP1, HPSE, TMEM128, FES, PON1, ZDHHC18, PSMC3, FOXD3, SYK, RAB25, DDR1, CACUL1, RHOF, KIF1A, CRACDL,
SESN3, LMBRD1, CEP131, YIPF3, MT1G, TEAD4, FKBP4, HSPA6, HLA-F, TTK, PREX2, PER3, LMAN2, GSTP1, RIMKLB, STAC, PSMC2, MAZ, JTB, PURG, HPN, SLC12A8, ANXA8, SMYD1, SLC16A6
